# lymphocyte mediated immunity

Organism: Xenopus tropicalis
Source: Gene Ontology annotations
Aspect: biological process
Evidence codes: IEA electronic annotation

Any process involved in the carrying out of an immune response by a lymphocyte.

Genes annotated directly (1):
- lyst (lysosomal trafficking regulator): acts upstream of or within, IEA

Further genes annotated to more specific terms (18):
batf, csf2rb, fcer1g, il2rb, LOC100135349, LOC100489117, LOC100489487, LOC100492973, LOC100493140, LOC100493300, LOC101732506, LOC101733452, LOC101734149, msh2, prf1, rnf168, sanbr, XB5734592

Identifier: GO:0002449
Parent terms: is a leukocyte mediated immunity
Child terms with annotated genes: T cell mediated immunity (7); B cell mediated immunity (11)
